PMC6042247-NIHMS966841-supplement-Sup Table 2.xlsx-HALLMARK MYC TARGETS V1 xls-PROBE MYC
Homo sapiens, Enrichr library Rummagene transcription factors

Study: PMC6042247
Set type: gene sets mined from supplementary tables of open-access papers
Resource: https://rummagene.com/

Genes (184):
C1QBP, NOLC1, HDGF, PSMA6, PRDX4, CNBP, ABCE1, PSMD7, CAD, MCM4, LDHA, PHB2, ERH, TCP1, XPO1, MRPL9, USP1, PSMA2, PSMD14, MCM2, ACP1, IARS1, SF3A1, PSMB3, EIF1AY,
KPNB1, SNRPB2, PRDX3, RPS6, SMARCC1, DDX18, TXNL4A, PPIA, DHX15, BUB3, SRPK1, CCT2, SNRPA1, SYNCRIP, HSP90AB3P, NDUFAB1, LSM2, KARS1, GNL3, VBP1, CDK2, ODC1, EIF2S1, COX5A, RAD23B,
NCBP2, IFRD1, CDC20, NAA11, PGK1, GLO1, TYMS, NCBP2L, SNRPG, UBE2L5, SRM, RRM1, IMPDH2, CDK4, MAD2L1, PABPC4, RPS5, CCT5, STARD7, RPLP0, MCM6, EIF2S2, PSMA7, RPS10, SNRPGP15,
TOMM70, RACK1, RPLP0P6, SNRPD1, U2AF1, CANX, H2AZ1, MRPS18B, DDX21, COPS5, PABPC3, NPM1, HDDC2, PSMC4, RNPS1, EIF4E, MRPL23, PHB1, CCNA2, PSMD3, CCT4, PSMC6, PCBP1, XRCC6, SNRPD2,
RPL22, SET, CYC1, UBE2L3, PWP1, DEK, CSTF2, UBA2, NCBP1, UBE2E1, GSPT1, MCM5, CUL1, NME1, EXOSC7, VDAC1, NAP1L1, TARDBP, PSMD8, LSM7, HSP90AB1, HDAC2, EIF4G2, TUFM, SERBP1,
ETF1, SSBP1, EIF1AX, AP3S1, TFDP3, CTPS1, YWHAE, TRIM28, SNRPD3, RPL6, VDAC3, TFDP1, FBL, YWHAQ, SLC25A3, PTGES3, MCM7, POLE3, HSPE1, EIF4A1, PPM1G, POLD2, CLNS1A, RANBP1, SF3B3,
RUVBL2, PSMB2, DUT, RPS2, SETSIP, PABPC1, ILF2, CCT7, APEX1, RPS3, PSMA1, EEF1B2, PA2G4, FAM120A, CCT3, RPL18, RFC4, PSMA4, RPL34, KPNA2, PRPF31, PCNA, RPL14, RAN, CBX3,
SSB, HSPD1, EPRS1, XPOT, RSL1D1, GOT2, SNRPA, PSMD1, PRPS2
